Cell type: Mesenchymal cell, Sciatic nerve
Species: Mus musculus
Database: CellMarker 2.0
Cell Ontology: CL:0008019
Papers: Mesenchymal Precursor Cells in Adult Nerves Contribute to Mammalian Tissue Repair and Regeneration. Cell stem cell 2019 (PMID 30503141) | Satellite glial cells promote regenerative growth in sensory neurons. Nature communications 2020 (PMID 32994417) | Analysis of the immune response to sciatic nerve injury identifies efferocytosis as a key mechanism of nerve debridement. eLife 2020 (PMID 33263277)
Tissue: Sciatic nerve
Condition: normal

Marker genes (5):
- PDGFRα: experiment (PMID 30503141)
- Sox9 (SRY (sex determining region Y)-box 9): experiment (PMID 30503141, 33263277)
- Alpl (alkaline phosphatase, liver/bone/kidney): experiment (PMID 30503141)
- Pdgfra (platelet derived growth factor receptor, alpha polypeptide): experiment (PMID 33263277)
- Cd34 (CD34 antigen): experiment (PMID 30503141, 32994417)
